Organism: Homo sapiens
Source: ChEA3, Enrichr query co-occurrence library
Content: the 300 genes that most often appear with the factor in gene lists submitted for enrichment analysis

Co-occurring genes (299):
FOS, TNFAIP3, EGR1, JUN, NFKB1, NCOA3, BHLHE40, ATF3, FOSL2, JUNB, NFKBIA, IRF1, ICAM1, GADD45B, KLF6, CDKN1A, BIRC3, NFKBIZ, BTG2, MAP3K8, NR4A2, MYC, STAT1, CD83, EGR2,
PTGS2, DUSP12, AURKB, NFKB2, NR4A3, RGS2, CD44, CEBPB, MAFF, STAT3, IRF8, BCL6, NR4A1, IER3, LONP1, HOOK2, SOCS3, ZFP36, ZFP36L1, KLF4, SGK1, NFIL3, PPP1R15A, THBS1, PFKFB3,
HIF1A, PRDM1, DUSP5, DDIT4, ETS2, ARID5B, CXCL10, TRIB1, CXCR4, BTG1, PIK3R1, JAK2, RELB, IL1B, EFNA2, ETS1, IL6ST, PLAUR, FOSB, MCL1, TRAF3, VEGFA, DUSP6, CSRNP1, CXCL2,
SKIL, AHR, CCL2, RUNX1, TXNIP, DUSP2, BCL3, PTPRC, IRS2, PMAIP1, ID2, FOXO1, PELI1, HBEGF, CREM, NAMPT, SMAD7, STK17B, NFAT5, CFLAR, CEBPD, PTGER4, PDPK1, PHLDA1, HECA,
RELA, LYN, MAFB, KDM6B, TNFRSF1B, CD69, PDE4B, NFE2L2, CD274, BCL2L11, NR3C1, SMAD3, SERPINE1, TNF, CCL5, TNFAIP2, PLEK, TGIF1, SOD2, CD74, GBP2, CPEB4, CTSS, ZC3H12A, IL6,
PXDN, CCND1, HIVEP2, IL7R, SLC38A1, MXD1, ERRFI1, RGS1, DDR2, DUSP4, RHOB, CITED2, SLC2A3, CCND2, ZEB2, FOXO3, ABCA1, LCOR, BCL2, EGR3, TSC22D3, HIVEP1, TIPARP, IRF7, SRGN,
DLEC1, VIM, CD55, GEM, BRIP1, FOSL1, STAT4, CDK6, HMOX1, TCF7L2, SOCS1, SDC4, RIPK2, IKZF1, NEDD9, POLR1G, SRCAP, GPR183, ADM, JUND, KLF10, WSB1, LITAF, HOOK3, RORA,
CXCL8, KLF2, PGAP3, EP300, UGCG, GADD45A, STAT5A, GCH1, NFKBIE, TRAF1, LMNA, IFIT3, ITGB2, NDRG1, TINAGL1, ELL2, NRIP1, ARL5B, LGALS3, TFRC, SLC2A1, SOX4, NOTCH2, ARRDC3, CREB1,
TET2, CXCL1, PTP4A3, PARP14, C3, SLC7A5, LRIG1, EZR, PLK3, CCL4, SIK1, INSIG1, GATD3, PLK2, SERPINB8, SLC7A11, MEF2C, ZFP36L2, PRNP, PLAU, LPP, FASN, RAB8B, IFIH1, FYN,
SAMSN1, CD86, LNPEP, ARID5A, IER5, CEBPA, CTSC, ARL4C, PNRC1, CD40, DNAJB4, IRF4, CEMIP2, TLR2, BAZ1A, CYTIP, IFIT2, PLPPR3, PTPRE, DUSP10, RGS16, NABP1, IL1RN, CREB5, RSAD2,
AHNAK, KLF3, MELTF, CD14, HHAT, MAF, ID3, SYK, CXCL3, EGFR, JMJD1C, PTPRJ, SEC14L2, DUSP16, VCAN, MCM2, CBL, STX11, FN1, VSIG2, INHBA, HCK, IFRD1, MALT1, RARA,
HSPA5, ETV3, MAP3K1, RASGEF1B, SAMHD1, PSMB9, PRKCD, NIBAN1, ISG15, ISG20, ATM, SLFN5, SP100, COLEC11, ZBTB10, IER2, RASGRP1, SAMD9L, AFF1, PPARG, LDLR, ATF4, PRKCB, TGM2

Transcription factor: REL (REL proto-oncogene, NF-kB subunit)
